Gene group: Slc57 family of nipa-like magnesium transporters (SLC57)
Species: Drosophila melanogaster
Database: FlyBase gene groups
Identifier: FBgg0001660
Parent terms: subgroup of Transmembrane carrier proteins (SLC)

Members (1):
- spict (spichthyin)
